Organism: Mus musculus
Source: miEAA, miRTarBase mature

microRNAs (2):
mmu-miR-24-3p, mmu-miR-122-5p

microRNA set: Ndrg3
